Phenotype: abnormal exorbital lacrimal gland morphology
Species: Mus musculus
Database: Mouse Genome Informatics, Mammalian Phenotype annotations of single-gene genotypes
Description: any structural anomaly of the large exorbital (extra-orbital) lacrimal glands that are located subcutaneously at the anteroventral base of the ear adjacent to the parotid gland
Identifier: MP:0013440
Synonyms: abnormal extra-orbital lacrimal gland morphology
Parent terms: is a abnormal lacrimal gland morphology
Child terms with annotated genes: absent exorbital lacrimal gland (1)

Genes whose perturbation gives this phenotype (2):
- E2f1 (E2F transcription factor 1): E2f1<tm1Njd>/E2f1<tm1Njd> PMID:8653789
- Foxc1 (forkhead box C1): Foxc1<tm1Blh>/Foxc1<tm1Blh> PMID:16470615

Further genes annotated to more specific terms (1):
Fgfr2
